Pathway: transforming growth factor-beta Smad dependent signaling pathway
Species: Homo sapiens
Database: Rat Genome Database Pathway Ontology annotations
Description: Transforming growth factor-beta (TGF-beta) signaling is one of the best characterized modules of the Tgf-b superfamily pathways. Binding to the type II receptor leads to activation of the type I receptor and subsequent activation of the Smad pathway. Nuclear translocation of Smad(s) and interaction with transcription factors leads to activation or repression of many genes.
Identifier: PW:0000490
Parent terms: is a transforming growth factor-beta signaling pathway; is a signaling pathway pertinent to development
Child terms with annotated genes: altered transforming growth factor-beta Smad dependent signaling pathway (7)
Evidence codes: EXP inferred from experiment; IMP mutant phenotype; ISO sequence orthology; TAS traceable author statement

Genes annotated directly (26):
- TGFBR1 (transforming growth factor beta receptor 1): EXP from PID; TAS PMID:12809600; ISO PMID:18684975
- RUNX1 (RUNX family transcription factor 1): TAS PMID:16322555; TAS PMID:18061509; ISO PMID:16322555
- SMAD4 (SMAD family member 4): EXP from PID; TAS PMID:12809600; ISO PMID:16959941
- SMAD7 (SMAD family member 7): EXP from PID; TAS PMID:12809600
- DCN (decorin): TAS PMID:12809600
- SMURF1 (SMAD specific E3 ubiquitin protein ligase 1): EXP from PID; TAS PMID:12809600
- SMAD3 (SMAD family member 3): EXP from PID; TAS PMID:12809600; ISO PMID:16891311
- ATF3 (activating transcription factor 3): TAS PMID:16322555; TAS PMID:18061509
- FKBP1A (FKBP prolyl isomerase 1A): EXP from PID; TAS PMID:12809600
- RUNX2 (RUNX family transcription factor 2): TAS PMID:16322555; TAS PMID:18061509
- SMAD2 (SMAD family member 2): EXP from PID; TAS PMID:12809600; ISO PMID:16959941; 1 more
- FOXH1 (forkhead box H1): TAS PMID:16322555; TAS PMID:18061509
- TGFB2 (transforming growth factor beta 2): EXP from PID; ISO PMID:15109563
- SMURF2 (SMAD specific E3 ubiquitin protein ligase 2): EXP from PID; TAS PMID:12809600
- CREBBP (CREB binding lysine acetyltransferase): TAS PMID:16322555; TAS PMID:18061509
- FOXO1 (forkhead box O1): TAS PMID:16322555; TAS PMID:18061509
- RUNX3 (RUNX family transcription factor 3): TAS PMID:16322555; TAS PMID:18061509
- A2M (alpha-2-macroglobulin): TAS PMID:12809600
- TGFBR3 (transforming growth factor beta receptor 3): EXP from PID; TAS PMID:12809600
- TGFB3 (transforming growth factor beta 3): EXP from PID; TAS PMID:12809600
- CREB1 (cAMP responsive element binding protein 1): ISO PMID:16891311
- TGFBR2 (transforming growth factor beta receptor 2): EXP from PID; IMP PMID:14729511; TAS PMID:12809600; 1 more
- ZFYVE9 (zinc finger FYVE-type containing 9): EXP from PID; TAS PMID:12809600
- FOXO3 (forkhead box O3): TAS PMID:16322555; TAS PMID:18061509
- TGFB1 (transforming growth factor beta 1): EXP from PID; ISO PMID:15109563
- FOXO4 (forkhead box O4): TAS PMID:16322555; TAS PMID:18061509

Genes annotated directly: EXP from PID (40):
- ZFYVE16 (zinc finger FYVE-type containing 16)
- PPP2CA (protein phosphatase 2 catalytic subunit alpha)
- PPP2CB (protein phosphatase 2 catalytic subunit beta)
- XIAP (X-linked inhibitor of apoptosis)
- DYNLRB1 (dynein light chain roadblock-type 1)
- SPTBN1 (spectrin beta, non-erythrocytic 1)
- RPS6KB1 (ribosomal protein S6 kinase B1)
- RNF111 (ring finger protein 111)
- PARD6A (par-6 family cell polarity regulator alpha)
- BAMBI (BMP and activin membrane bound inhibitor)
- TAB1 (TGF-beta activated kinase 1 (MAP3K7) binding protein 1)
- WWP1 (WW domain containing E3 ubiquitin protein ligase 1)
- YWHAE (tyrosine 3-monooxygenase/tryptophan 5-monooxygenase activation protein epsilon)
- SKIL (SKI like proto-oncogene)
- PDPK1 (3-phosphoinositide dependent protein kinase 1)
- GRB2 (growth factor receptor bound protein 2)
- SHC1 (SHC adaptor protein 1)
- AXIN1 (axin 1)
- YAP1 (Yes1 associated transcriptional regulator)
- PML (PML nuclear body scaffold)
- RHOA (ras homolog family member A)
- DACT2 (dishevelled binding antagonist of beta catenin 2)
- PPP1R15A (protein phosphatase 1 regulatory subunit 15A)
- NEDD4L (NEDD4 like E3 ubiquitin protein ligase)
- PPP1CA (protein phosphatase 1 catalytic subunit alpha)
- OCLN (occludin)
- MAP3K7 (mitogen-activated protein kinase kinase kinase 7)
- ARRB2 (arrestin beta 2)
- ITCH (itchy E3 ubiquitin protein ligase)
- TGFBRAP1 (transforming growth factor beta receptor associated protein 1)
- STRAP (serine/threonine kinase receptor associated protein)
- DAXX (death domain associated protein)
- TAB2 (TGF-beta activated kinase 1 (MAP3K7) binding protein 2)
- CAV1 (caveolin 1)
- CTNNB1 (catenin beta 1)
- SOS1 (SOS Ras/Rac guanine nucleotide exchange factor 1)
- CCN2 (cellular communication network factor 2)
- CAMK2A (calcium/calmodulin dependent protein kinase II alpha)
- PPP2R2A (protein phosphatase 2 regulatory subunit Balpha)
- EIF2A (eukaryotic translation initiation factor 2A)
